GO term: microtubule binding
Species: Xenopus laevis
Database: Gene Ontology annotations
Description: Binding to a microtubule, a filament composed of tubulin monomers.
Identifier: GO:0008017
Parent terms: is a tubulin binding
Child terms with annotated genes: microtubule plus-end binding (4); microtubule minus-end binding (3)
Aspect: molecular function
Evidence codes: IDA direct assay; IEA electronic annotation; ISS sequence or structural similarity

Genes annotated directly (11):
- aurka.L (aurora kinase A L homeolog): enables, IDA PMID:9454730
- ckap5.L (cytoskeleton associated protein 5 L homeolog): enables, IDA PMID:32538784
- dctn1.L (dynactin subunit 1 L homeolog): enables, ISS; IEA
- drg1.L (developmentally regulated GTP binding protein 1 L homeolog): enables, IDA PMID:28855639; IEA
- kif11.L (kinesin family member 11 L homeolog): enables, IDA PMID:19079595; IEA
- kif11.S (kinesin family member 11 S homeolog): enables, IDA PMID:19079595; IEA
- rae1.S (ribonucleic acid export 1 S homeolog): enables, IDA PMID:15851029
- reep4.S (receptor accessory protein 4 S homeolog): enables, IDA PMID:23911198
- spast.S (spastin S homeolog): enables, ISS; IEA
- spef1.S (sperm flagellar 1 S homeolog): enables, IDA PMID:25070955
- znf207.S (zinc finger protein 207 S homeolog): enables, IDA PMID:26388440

Genes annotated directly: enables, IEA (128):
- apc.S (adenomatous polyposis coli S homeolog)
- apc2.L (adenomatosis polyposis coli 2 L homeolog)
- camsap2.L (calmodulin regulated spectrin associated protein family member 2 L homeolog)
- camsap2.S (calmodulin regulated spectrin associated protein family member 2 S homeolog)
- camsap3.L (calmodulin regulated spectrin associated protein family member 3 L homeolog)
- ccdc181.L (coiled-coil domain containing 181 L homeolog)
- cenpe.L (centromere protein E L homeolog)
- cenpf.L (centromere protein F L homeolog)
- cep350.L (centrosomal protein 350kDa L homeolog)
- cep350.S (centrosomal protein 350kDa S homeolog)
- cep57.L (centrosomal protein 57kDa L homeolog)
- cep57.S (centrosomal protein 57kDa S homeolog)
- cep57l1.L (centrosomal protein 57kDa-like 1 L homeolog)
- dclk1.S (doublecortin like kinase 1 S homeolog)
- dctn1.S (dynactin subunit 1 S homeolog)
- dcx.L (doublecortin L homeolog)
- dcx.S (doublecortin S homeolog)
- drc4.S (dynein regulatory complex subunit 4 S homeolog)
- dst.L (dystonin L homeolog)
- fmn1.L (formin 1 L homeolog)
- gas2.L (growth arrest specific 2 L homeolog)
- gas2.S (growth arrest specific 2 S homeolog)
- gas2l1.L (growth arrest specific 2 like 1 L homeolog)
- gas2l1.S (growth arrest specific 2 like 1 S homeolog)
- gas2l2.L (growth arrest specific 2 like 2 L homeolog)
- gas2l2.S (growth arrest specific 2 like 2 S homeolog)
- gas2l3.L (growth arrest specific 2 like 3 L homeolog)
- hook1.L (hook microtubule-tethering protein 1 L homeolog)
- hook1.S (hook microtubule-tethering protein 1 S homeolog)
- hook2.L (hook microtubule-tethering protein 2 L homeolog)
- hook3.L (hook microtubule-tethering protein 3 L homeolog)
- hook3.S (hook microtubule-tethering protein 3 S homeolog)
- itf54.L (intraflagellar transport 54 L homeolog)
- itf54.S (intraflagellar transport 54 S homeolog)
- jakmip1.L (janus kinase and microtubule interacting protein 1 L homeolog)
- jakmip2.L (janus kinase and microtubule interacting protein 2 L homeolog)
- jakmip2.S (janus kinase and microtubule interacting protein 2 S homeolog)
- jakmip3.L (Janus kinase and microtubule interacting protein 3 L homeolog)
- jakmip3.S (Janus kinase and microtubule interacting protein 3 S homeolog)
- katna1.S (katanin p60 (ATPase containing) subunit A 1 S homeolog)
- katnal1.L (katanin p60 subunit A-like 1 L homeolog)
- katnal1.S (katanin p60 subunit A-like 1 S homeolog)
- katnal2.L (katanin p60 subunit A-like 2 L homeolog)
- katnb1.L (katanin regulatory subunit B1 L homeolog)
- katnb1.S (katanin regulatory subunit B1 S homeolog)
- katnbl1.L (katanin p80 subunit B-like 1 L homeolog)
- kif13a.S (kinesin family member 13A S homeolog)
- kif13b.L (kinesin family member 13B L homeolog)
- kif13b.S (kinesin family member 13B S homeolog)
- kif14.L (kinesin family member 14 L homeolog)
- kif14l.L (kinesin family member 14 like L homeolog)
- kif16b.L (kinesin family member 16B L homeolog)
- kif17.L (kinesin family member 17 L homeolog)
- kif18a.L (kinesin family member 18A L homeolog)
- kif18b.L (kinesin family member 18B L homeolog)
- kif18b.S (kinesin family member 18B S homeolog)
- kif19.S (kinesin family member 19 S homeolog)
- kif1a.L (kinesin family member 1A L homeolog)
- kif1a.S (kinesin family member 1A S homeolog)
- kif1b.L (kinesin family member 1B L homeolog)
- kif1c.S (kinesin family member 1C S homeolog)
- kif20a.L (kinesin family member 20A L homeolog)
- kif20a.S (kinesin family member 20A S homeolog)
- kif20b.S (kinesin family member 20B S homeolog)
- kif22.L (kinesin family member 22 L homeolog)
- kif22.S (kinesin family member 22 S homeolog)
- kif23.L (kinesin family member 23 L homeolog)
- kif23.S (kinesin family member 23 S homeolog)
- kif24.L (kinesin family member 24 L homeolog)
- kif26a.L (kinesin family member 26A L homeolog)
- kif26a.S (kinesin family member 26A S homeolog)
- kif26b.S (kinesin family member 26B S homeolog)
- kif2a.L (kinesin heavy chain member 2A L homeolog)
- kif2a.S (kinesin heavy chain member 2A S homeolog)
- kif2c.L (kinesin family member 2C L homeolog)
- kif2c.S (kinesin family member 2C S homeolog)
- kif3a.L (kinesin family member 3A L homeolog)
- kif3a.S (kinesin family member 3A S homeolog)
- kif3b.L (kinesin family member 3B L homeolog)
- kif3b.S (kinesin family member 3B S homeolog)
- kif3c.L (kinesin family member 3C L homeolog)
- kif3c.S (kinesin family member 3C S homeolog)
- kif4a.S (kinesin family member 4A S homeolog)
- kif5a.L (kinesin family member 5A L homeolog)
- kif5a.S (kinesin family member 5A S homeolog)
- kif5b.L (kinesin family member 5B L homeolog)
- kif5b.S (kinesin family member 5B S homeolog)
- kif5c.L (kinesin family member 5C L homeolog)
- kif5c.S (kinesin family member 5C S homeolog)
- kif7.L (kinesin family member 7 L homeolog)
- kif9.S (kinesin family member 9 S homeolog)
- kifc1.L (kinesin family member C1 L homeolog)
- kifc3.L (kinesin family member C3 L homeolog)
- kifc3.S (kinesin family member C3 S homeolog)
- macf1.S (microtubule actin crosslinking factor 1 S homeolog)
- map1a.S (microtubule associated protein 1A S homeolog)
- map1b.L (microtubule associated protein 1B L homeolog)
- map1b.S (microtubule associated protein 1B S homeolog)
- map2.L (microtubule associated protein 2 L homeolog)
- map2.S (microtubule associated protein 2 S homeolog)
- map4.L (microtubule associated protein 4 L homeolog)
- map6.L (microtubule associated protein 6 L homeolog)
- map6.S (microtubule associated protein 6 S homeolog)
- mapre1.L (microtubule associated protein RP/EB family member 1 L homeolog)
- mapre1.S (microtubule associated protein RP/EB family member 1 S homeolog)
- mapre2.L (microtubule associated protein RP/EB family member 2 L homeolog)
- mapre2.S (microtubule associated protein RP/EB family member 2 S homeolog)
- mapre3.L (microtubule associated protein RP/EB family member 3 L homeolog)
- mapre3.S (microtubule associated protein RP/EB family member 3 S homeolog)
- mapt.L (microtubule associated protein tau L homeolog)
- mapt.S (microtubule associated protein tau S homeolog)
- mid1.L (midline 1 L homeolog)
- ndel1.L (nudE neurodevelopment protein 1 like 1 L homeolog)
- ndel1.S (nudE neurodevelopment protein 1 like 1 S homeolog)
- prc1.2.L (protein regulator of cytokinesis 1, gene 2 L homeolog)
- prc1.2.S (protein regulator of cytokinesis 1, gene 2 S homeolog)
- prc1.L (protein regulator of cytokinesis 1 L homeolog)
- prc1.S (protein regulator of cytokinesis 1 S homeolog)
- rgs14.L (regulator of G-protein signaling 14 L homeolog)
- rgs14.S (regulator of G-protein signaling 14 S homeolog)
- saxo2.L (stabilizer of axonemal microtubules 2 L homeolog)
- saxo6.L (stabilizer of axonemal microtubules 6 L homeolog)
- ska1.L (spindle and kinetochore associated complex subunit 1 L homeolog)
- ska2.L (spindle and kinetochore associated complex subunit 2 L homeolog)
- ska2.S (spindle and kinetochore associated complex subunit 2 S homeolog)
- spast.L (spastin L homeolog)
- stard9.L (StAR related lipid transfer domain containing 9 L homeolog)
- XB5953084.L (provisional ortholog of kinesin family member 20A L homeolog)

Genes annotated directly: enables, IEA; ISS (4):
apc.L, camsap1.S, nde1.L, nde1.S

Genes annotated directly: enables, ISS (10):
arl3.S, aurka.S, cep44.L, fgf13.L, fmr1.L, fmr1.S, gapdh.S, ndc80.S, plk1.S, ska3.L

Further genes annotated to more specific terms (3):
- ckap5.S (cytoskeleton associated protein 5 S homeolog)
- ssx2ip.L (SSX family member 2 interacting protein L homeolog)
- ssx2ip.S (SSX family member 2 interacting protein S homeolog)
